Organism: Homo sapiens
Source: miEAA, GO Annotations indirect mature

microRNAs (4):
- hsa-miR-127-3p
- hsa-miR-186-5p
- hsa-miR-193b-3p
- hsa-miR-335-5p

microRNA set: diacylglycerol catabolic process (GO:0046340)
